WSB2 (Homo sapiens): relations recorded in curated interaction databases

WSB2 interacts with AARSD1 (IntAct) [PMID 25036637]; ACACB (BioGRID) [PMID 37689310]; ACIN1 (IntAct/BioGRID) [PMID 28514442, 33961781]; AFG3L2 (BioGRID) [PMID 37689310]; AIP (BioGRID) [PMID 37689310]; AKAP1 (BioGRID) [PMID 34079125]; ALDH3A2 (BioGRID) [PMID 37689310]; AMBRA1 (IntAct/BioGRID) [PMID 28514442, 33961781]; ARF4 (BioGRID) [PMID 37689310]; ARIH2 (IntAct/BioGRID) [PMID 28514442]; BCL2L1 (BioGRID) [PMID 33961781]; BCLAF1 (BioGRID) [PMID 33961781]; CACYBP (IntAct) [PMID 25036637]; CCDC42 (BioGRID) [PMID 37689310]; CCDC9 (IntAct/BioGRID) [PMID 28514442, 33961781]; CCT5 (BioGRID) [PMID 37689310]; CLASRP (IntAct/BioGRID) [PMID 28514442, 33961781]; CSF3R (BioGRID) [PMID 17001306]; CUL4A (BioGRID) [PMID 17079684]; CUL5 (IntAct/BioGRID) [PMID 21145461, 28514442, 33961781]; CYB5B (BioGRID) [PMID 37689310]; DDA1 (IntAct/BioGRID) [PMID 28514442, 33961781]; DDB1 (BioGRID) [PMID 17079684]; DERL1 (BioGRID) [PMID 37689310]; DSG1 (BioGRID) [PMID 37689310].
WSB2 interacts with DSP (BioGRID) [PMID 37689310]; ELAVL1 (BioGRID) [PMID 19322201]; ELOB (BioGRID) [PMID 31253590, 33961781]; EZH2 (IntAct/BioGRID/HPRD) [PMID 16169070]; FKBP5 (IntAct) [PMID 25036637]; FKBPL (IntAct) [PMID 25036637]; FLNA (BioGRID) [PMID 37689310]; FSCN1 (BioGRID) [PMID 37689310]; GLMN (BioGRID) [PMID 37689310]; H1-0 (BioGRID) [PMID 37689310]; H1-1 (BioGRID) [PMID 37689310]; HSF2 (IntAct) [PMID 25036637]; HSP90AA1 (BioGRID) [PMID 22939624]; HSP90AB1 (IntAct) [PMID 22939624]; HSP90B1 (BioGRID) [PMID 37689310]; IL21R (BioGRID) [PMID 20059963]; ISY1 (IntAct/BioGRID) [PMID 28514442]; KPRP (BioGRID) [PMID 37689310]; LGALS1 (BioGRID) [PMID 37689310]; MAGEB2 (BioGRID) [PMID 37689310]; MCCC2 (BioGRID) [PMID 37689310]; NCBP3 (IntAct/BioGRID) [PMID 28514442, 33961781]; NKTR (IntAct/BioGRID) [PMID 28514442, 33961781]; NUDC (IntAct/BioGRID) [PMID 25036637, 37689310]; NUDCD2 (IntAct/BioGRID) [PMID 25036637, 37689310].
WSB2 interacts with NUDCD3 (IntAct/BioGRID) [PMID 25036637, 37689310]; PCCB (BioGRID) [PMID 37689310]; PDIA6 (BioGRID) [PMID 37689310]; PFDN2 (IntAct/BioGRID) [PMID 25036637, 33961781]; PFDN5 (IntAct) [PMID 25036637]; PFDN6 (BioGRID) [PMID 37689310]; PHB2 (BioGRID) [PMID 37689310]; PNN (IntAct/BioGRID) [PMID 28514442, 33961781]; PPP2R2A (BioGRID) [PMID 37689310]; PREX1 (BioGRID) [PMID 37689310]; PRUNE2 (BioGRID) [PMID 37689310]; PTGES3L-AARSD1 (IntAct) [PMID 25036637]; RACK1 (BioGRID) [PMID 37689310]; RNF7 (BioGRID) [PMID 33961781]; RNPS1 (IntAct/BioGRID) [PMID 28514442]; RPL10A (BioGRID) [PMID 37689310]; RPL13A (BioGRID) [PMID 37689310]; RPL22 (BioGRID) [PMID 37689310]; RPL30 (BioGRID) [PMID 37689310]; RPL32 (BioGRID) [PMID 37689310]; RPL7A (BioGRID) [PMID 37689310]; RPN1 (IntAct/HPRD) [PMID 16169070]; RPS12 (BioGRID) [PMID 37689310]; RPS14 (BioGRID) [PMID 37689310]; RPS16 (BioGRID) [PMID 37689310].
WSB2 interacts with RPS3 (BioGRID) [PMID 37689310]; RPS4X (BioGRID) [PMID 37689310]; RPS9 (BioGRID) [PMID 37689310]; SGTA (IntAct) [PMID 25036637]; SMPD4 (BioGRID) [PMID 37689310]; SNIP1 (IntAct/BioGRID) [PMID 28514442, 33961781]; SSR4 (BioGRID) [PMID 37689310]; ST13 (BioGRID) [PMID 37689310]; STIP1 (IntAct) [PMID 25036637]; SUGT1 (IntAct) [PMID 25036637]; SUPT6H (IntAct/BioGRID) [PMID 28514442]; TTC4 (BioGRID) [PMID 37689310]; TXN (BioGRID) [PMID 37689310]; TXNL1 (BioGRID) [PMID 37689310]; UBB (IntAct/BioGRID) [PMID 28514442, 33961781]; VBP1 (BioGRID) [PMID 37689310]; VCP (BioGRID) [PMID 37689310]; VDAC1 (BioGRID) [PMID 37689310]; ZC3H13 (BioGRID) [PMID 37689310]; ZC3H14 (IntAct/BioGRID) [PMID 28514442, 33961781].